Aortic Valve Insufficiency
Homo sapiens, Enrichr library DisGeNET

Set type: genes associated with a disease
Resource: https://www.disgenet.org

Genes (213):
ROS1, FLNA, TFF3, TGFBR2, ATP6AP2, CSK, PDSS1, NKX2-5, MTR, WFS1, COL3A1, CHST3, FKBP4, GRK2, HSP90AA1, NCOA2, NLK, STAT3, IDUA, GNPTG, FKBP5, MMP9, TNFRSF12A, ACE, FOXO1,
FOXE3, HSPB2, HSPB1, JUND, HPGDS, COL1A2, ZBTB7A, TWIST1, FGF11, EGF, GREB1, MCL1, CAMK2N1, TP53, MFAP5, CNP, PELP1, BRD4, PRNCR1, SREBF1, AMH, NPPA, DKK3, TFPI2, JTB,
D2HGDH, MAP2K1, HSPB3, SOAT1, SIRT1, NPPB, HOXB13, SLC2A4RG, CIP2A, LIN28A, TAB2, SLCO6A1, KHDRBS1, CDK2, TGFB3, UXT, KLK3, CAV1, NWD1, CDK1, JUNB, AGO2, LINC00328, SLC2A10, H2BC6,
TP63, SGK1, HIF1A, CYP17A1, ESR1, PMEPA1, FOXC1, CDK2AP1, PRDX2, NPEPPS, PLAG1, HRH4, PSAT1, YY1AP1, HSD3B1, KAT7, FSTL1, ERG, PINK1, MYLK, NR1I2, BRCA1, PTEN, CBR3-AS1, ERBB2,
PPARGC1A, HDAC1, HEY2, FOXA1, ACTA2, PRKG1, PIK3CB, PGR, MMP13, PTPA, VEGFA, CYBB, ADRB2, GNPTAB, TMPRSS2, MYBBP1A, FOSB, VAV3, SMAD6, AKIRIN2, SMAD3, IL17D, IL20, CHKA, TGFBR1,
PCGEM1, CCL5, MYH11, STAT5A, SFRP4, CLU, PIK3CG, MIR221, CCN2, NOTCH1, LOX, MET, FGR, FBN1, SLC22A3, PROS1, MDC1, NDRG2, APEX1, IL18, ZEB1, JPT1, TGFB2, MAGEA11, GSTK1,
MMP1, IL22, EDN1, IL17B, CCL2, SLC38A3, PCA3, MIR21, CYP19A1, FGF8, IL6, FOS, COL1A1, GATA2, CRKL, GATA5, PIK3CD, CCNG1, EZH2, IFNG, PRRX2, QRSL1, JUN, TGFB1, AKT1,
GATM, HOXC10, MAS1, ATP6V1E1, HDAC6, CAT, NCOA3, MAK, SRA1, PRL, RGS2, HEY1, CEP57, TFPI, LOC102723407, EIF4E, ACE2, GAS6, NDRG1, APP, YBX1, TIMP1, TEAD1, BCL2, ETV1,
PIK3CA, MAPK3, MUC1, C12orf57, ELN, ELK1, REN, EGR2, FN1, IL10, AGT, CCND1, CXCL8
